L-isoleucine:2-oxoglutarate transaminase activity
Candida dubliniensis CD36, Gene Ontology annotations

Catalysis of the reaction: L-isoleucine + 2-oxoglutarate = (S)-3-methyl-2-oxopentanoate + L-glutamate.

Identifier: GO:0052656
Synonyms: L-isoleucine aminotransferase activity; L-isoleucine-2-oxoglutarate transaminase activity
Parent terms: is a branched-chain-amino-acid:2-oxoglutarate transaminase activity
Aspect: molecular function
Evidence codes: IEA electronic annotation

Genes annotated directly (1):
- BAT21 (branched-chain-amino-acid transaminase): enables, IEA
